regulation of RNA metabolic process
Bos taurus, Gene Ontology annotations

Any process that modulates the frequency, rate or extent of the chemical reactions and pathways involving RNA.

Identifier: GO:0051252
Synonyms: regulation of RNA metabolism
Parent terms: is a regulation of nucleobase-containing compound metabolic process; is a regulation of macromolecule metabolic process
Regulates: regulates RNA metabolic process
Child terms with annotated genes: regulation of mitochondrial RNA catabolic process (4); regulation of RNA stability (122); negative regulation of RNA metabolic process (851); positive regulation of RNA metabolic process (1100); regulation of rRNA catabolic process (1); regulation of mRNA metabolic process (197); regulation of tRNA metabolic process (5); regulation of rRNA processing (15); regulation of miRNA metabolic process (51); regulation of RNA biosynthetic process (2282)
Aspect: biological process
Further genes annotated only to more specific terms: 2461
Evidence codes: IEA electronic annotation

Genes annotated directly: involved in, IEA (4):
NOVA2, NUCLEOLIN, RBM23, RBM39
